Phenotype: increased 5.8S rRNA length
Species: Schizosaccharomyces pombe
Database: PomBase single-locus phenotype annotations
Description: A phenotype in which the processed 5.8S ribosomal RNA is longer than normal.
Identifier: FYPO:0006297
Synonyms: increased 5.8S ribosomal RNA length; increased length of 5.8S rRNA
Parent terms: is a abnormal phenotype

Genes whose perturbation gives this phenotype (1):
- eri1 (double-strand siRNA ribonuclease Eri1): eri1delta (deletion, transcript expression level) PMID:18438419
